# AL109761.5

Organism: Homo sapiens
Source: miEAA, NPInter mature

microRNAs (4):
- hsa-miR-204-3p
- hsa-miR-21-3p
- hsa-miR-211-3p
- hsa-miR-361-3p
